Organism: Homo sapiens
Source: miEAA, miRWalk GO mature

microRNAs (6):
- hsa-miR-124-3p
- hsa-miR-141-3p
- hsa-miR-148b-3p
- hsa-miR-21-5p
- hsa-miR-335-5p
- hsa-miR-375-3p

microRNA set: GO0008347 glial cell migration
